CAMK1D (Homo sapiens): relations recorded in MSigDB transcription factor motif sets

CAMK1D has its expression controlled by ELF1; ELF2; ETS1; ETS2; ETV4; FOXD1; FOXF2; LMO2; MYOD1; PAX8; SPI1; STAT6; TCF3.